Organism: Sulfolobus acidocaldarius DSM 639
Source: iModulonDB, dataset modulome
Method: independent component analysis of an RNA expression compendium
Expression variance explained: 0.84%

Member genes:
- Saci_0308 (SACI_RS01505): biotin attachment protein [Energy production and conversion]
- Saci_0855 (SACI_RS11600): TRASH domain-containing protein
- SACI_RS11820: integrase [Function unknown]
- Saci_1947 (SACI_RS09400): hypothetical protein
- SACI_RS09540: hypothetical protein
- Saci_1980 (SACI_RS09575): hypothetical protein

iModulon: unchar-3 iModulon
Function: Unknown Function
Category: Uncharacterized
